Relations of Homo sapiens SRRM5 in curated interaction databases, through Pathway Commons

SRRM5 interacts with LRRC59 (IntAct/BioGRID) [PMID 30021884].